Disease: Congenital Foot Deformity
Species: Homo sapiens
Database: DisGeNET, all sources
UMLS: C0016508
Class: Congenital Abnormality

Score 0.3 or more (4):
- TP63 (tumor protein p63)
- FGD1 (FYVE, RhoGEF and PH domain containing 1)
- LMNA (lamin A/C)
- PTHLH (parathyroid hormone like hormone)

Score below 0.1, mostly text-mined (14):
DLX5, DLX6, SEM1, DYNC1I1, HOXD13, RPE65, UVRAG, CKAP4, GLI2, HTC2, AFF3, SALL4, EPS15L1, OCM
